# SW948 LARGE INTESTINE

Organism: Homo sapiens
Source: Enrichr library Cancer Cell Line Encyclopedia
Set type: genes highly expressed in a cancer cell line relative to other lines
Resource: https://portals.broadinstitute.org/ccle/home

Genes (162):
A1CF, ABCB1, ACVR1C, ADH6, ANKS4B, AOC1, APOBEC1, ARSL, ATP10B, ATP1A1-AS1, BCL2L14, BCL2L15, C3orf85, C9orf152, CALML4, CAPN5, CCDC170, CDH17, CDH7, CDHR1, CDX1, CDX2, CHDH, CHP2, CLRN3,
CNDP1, COG3, COMMD6, COX5B, CST1, CST4, CYP2B6, CYP3A5, DACH1, DEFA5, DEPDC4, DIP2C-AS1, DNAJC3-DT, DPEP1, EHHADH, EPS8L3, ETV2, FABP1, FCGBP, FGF20, FMO5, FOXA3, GIPC2, GPA33, GPR15LG,
GPR35, GUCY2C, HAAO, HDHD3, HEPH, HNF4G, HNMT, HSD3B1, HSDL2, IFT88, IHH, ISX, IYD, KCNE3, KCNQ1, KCNV1, KIF16B, KLF3-AS1, KRT20, LCN15, LGALS4, LINC01558, LINC03040, LOC100128893, LOC100129463,
LOC100132234, LOC100288198, LOC100289255, LOC100505933, LOC100506373, LOC100506380, LOC100506860, LOC100507398, LOC100652770, LOC170425, LOC93432, LRATD1, LRRC2, LRRC31, LRRC66, LY6G6D, LYZ, MEP1A, MIR210HG, MLXIPL, MTIF3, MTRF1, MUC13, MYO15B, MYO1A,
MYO7B, MYRIP, NAT2, NDUFAF7, NHERF4, NMNAT3, NOSTRIN, NOXO1, NR1I2, OLA1, OLFM4, OTC, OVGP1, OXGR1, PCK1, PGAP1, PHGR1, PIGZ, PLA2G7, PLA2R1, PLEKHG6, POF1B, PPP1R1B, PRAP1, RASSF10,
RBP2, RIPK3, RNASE1, RNF32, RUNDC3B, SAMD5, SAP18, SEMA4G, SEMG1, SLC11A2, SLC38A4, SLC3A1, SLC51A, SLC5A1, SLC6A6, SNTN, SP5, SPATA13, SPINK4, STX19, SUGT1P3, TFF3, TLDC2, TM4SF5, TMPRSS2,
TRABD2A, TRIM15, TRIM31, TSIX, UBAC2-AS1, UGT1A8, USH1C, VIL1, VSNL1, WNK2, WNK4, ZMYM2
